KLF16 (KLF transcription factor 16)
Homo sapiens, ChEA3 tissue library, prostate

Content: genes co-expressed with the factor in samples of this tissue

Co-expressed genes (300):
PTBP1 POLRMT NCLN SIRT6 ZNF598 EIF5A RAVER1 RNF126 SF3A2 TRAF7 PELP1 PPAN-P2RY11 WDR18 RBM42 RTN4R SACK1H TCF3 PKMYT1 REXO1 DCAF15 RAB35 VARS1 NELFB CSNK1G2 BYSL
TRIM28 MRPL4 NOC4L RPUSD1 CLUH TOMM40 PSMD3 SENP3 ZNF787 GIT1 MRM1 SGTA TMEM250 SF3B4 THOP1 DNAAF5 SH3GL1 WDR5 ADRM1 TMUB1 ENTR1 ARHGDIA PTGES2 MEPCE RANGAP1
SLC27A4 MYBBP1A TBC1D10B LMNB2 CACTIN KHSRP MAP1S LSR MAP2K2 ZNF668 BSG RPS6KA4 NOL6 BAG6 LRFN3 ABHD8 THAP11 PPP4C CTU2 ADAT3 COASY ELAC2 LLGL1 SARS2 ZNF777
PLK1 IMPDH1 NUP188 TBL3 SCAF1 MYBL2 PDF FPGS TRABD GIPC1 SAMD1 NIBAN2 HSPBP1 MAPK7 ERAL1 NDOR1 ENTREP3 TAF6 AURKB MYPOP QSOX2 BCL2L12 AKT1S1 ZNF628 CHMP1A
DUS3L PKP3 LRFN4 PFN1 NSMF TUBB4B YDJC ST6GALNAC4 CDC34 CTDNEP1 SLX9 FANCG ALYREF HNRNPL CHTF8 DHCR7 DHX37 SLC25A1 PGAM1 GJD3 ADISSP SLC4A2 WRAP53 SIGMAR1 TACC3
ZDHHC12 AXIN1 POLD1 PKM CDC20 SNRPB SHKBP1 KIFC1 SACK1G RNF26 TEDC2 TP53I13 TRAF2 EIF4H CDR2L ZNF408 ALDOA CCNE1 RELL2 MGAT4B PFAS ZMYND19 MTA2 FLII CFL1
TOR2A DAZAP1 IRAK1 BCL9L GNA11 ZNF48 TSSK6 DLST FZD2 GMEB2 ABHD16B BCKDK DBNDD1 REEP4 DYNC2I2 STOML2 ARHGAP45 E2F1 PMPCA CLPP DVL2 HDGF MYO1C TMEM259 HMBS
CNTROB SAC3D1 GAL U2AF2 MEN1 MRPL12 WIZ HPS6 MAP2K3 SLC35B2 GPRIN1 TRIP13 ZNF282 MCM5 PRMT5 ESPL1 PPP5C GAS2L1 DIAPH1 DDX28 NR2F6 KCTD5 MCRS1 CPSF4 TRIM65
TK1 MRPS2 DOHH ACTR5 SETD1A PRAG1 DHRS11 DAPK3 RILP LRRC3 SLC10A3 R3HDM4 CSK INTS5 PPP2R5D BORCS6 UBQLN4 SSRP1 RAB5C SSNA1 PPP1R14B FBL TEKTIP1 SPATA2L FOXK2
PSMC4 RIC8A CHERP DDX54 CCDC86 AGPAT1 ZNF837 TUBB LRRC61 PRKAR1B EDC4 PRR22 TUBG1 PLIN3 FHOD1 EIF6 WDR46 CARM1 CAD EMC6 HGS CEP170B AGPAT2 G6PD GAPDH
PLEKHG4 ERF CCT7 ABHD17A ADM5 MCM7 RCC1L RUVBL2 ZNF319 SLC52A2 SLC39A3 PRR7 MRPL38 RMI2 ARMC6 TWNK ACLY TELO2 PHF23 FXR2 UBE2M LRRC20 PRPF19 SDHAF1 NETO2
HNRNPA0 TIGD3 HIRA UBE2S CLDN23 CAPN15 NELFA PPM1G SLC16A13 YIF1A CTXN1 YJU2 POLG RRP1B FAM171A2 SCARB1 C17orf100 ANKRD13B VARS2 ACD ATP13A1 GTF2H4 ESRRA WDR62 EIF3B
